# dicarboxylic acid transmembrane transporter activity

Organism: Homo sapiens
Source: Harmonizome dataset GO Molecular Function Annotations 2023
Set type: molecular function
Association: gene-molecular function associations from curated gene annotations
Measurement: association by literature curation

Catalysis of the transfer of dicarboxylic acids from one side of the membrane to the other. A dicarboxylic acid is an organic acid with two COOH groups. (Gene Ontology, GO_0005310)

Genes (29):
SLC13A2, SLC26A10P, SLC25A18, SLC25A21, SLC26A8, SLC16A1, SLC25A11, SLC25A22, SLC19A1, ABCC2, SLC26A1, UCP2, SLC25A12, SLC26A3, SLC26A7, SLC26A4, SLC26A9, SLC25A13, SLC1A5, SLC26A2, SLC13A5, SLC25A10, SLC1A6, SLC26A5, SLC26A6,
SLC13A3, SLC46A1, SLC1A1, SLC1A4

Link: http://amigo.geneontology.org/amigo/term/GO:0005310
